Cell type: Epidermal stem cell, Skin
Species: Mus musculus
Database: CellMarker 2.0
Cell Ontology: CL:1000428
Papers: CD49f high Defines a Distinct Skin Mesenchymal Stem Cell Population Capable of Hair Follicle Epithelial Cell Maintenance. The Journal of investigative dermatology 2019 (PMID 31494092)
Tissue: Skin
Condition: normal

Marker genes (1):
- Itga6 (integrin alpha 6): experiment (PMID 31494092)
